Organism: Saccharomyces cerevisiae S288C
Source: Saccharomyces Genome Database phenotype annotations

Genes whose perturbation gives this phenotype (1):
- MCA1 (Ca(2+)-dependent cysteine protease MCA1): null, classical genetics, glucose treated PMID:18463984

Phenotype: apoptosis: decreased (cadmium nitrate)
Parent terms: is a apoptosis: decreased
